NSD1 (nuclear receptor binding SET domain protein 1)
Homo sapiens, RegNetwork

Targets (6):
AR ESR1 RARA RXRA THRA ZNF496
